Organism: Homo sapiens
Source: MSigDB 2026.2.Hs, KEGG MEDICUS pathways

Members (11):
- HCRT (hypocretin neuropeptide precursor)
- GNA11 (G protein subunit alpha 11)
- GNAI3 (G protein subunit alpha i3)
- GNAI2 (G protein subunit alpha i2)
- HCRTR2 (hypocretin receptor 2)
- GNA14 (G protein subunit alpha 14)
- GNAS (GNAS complex locus)
- GNA15 (G protein subunit alpha 15)
- HCRTR1 (hypocretin receptor 1)
- GNAI1 (G protein subunit alpha i1)
- GNAQ (G protein subunit alpha q)

Gene set: KEGG_MEDICUS_REFERENCE_HCRT_HCRTR_SIGNALING_PATHWAY
Pathway Definition from KEGG: HCRT -> HCRTR1/2 -> GNAQ,GNA11/14/15,GNAS,GNAI. HCRT-HCRTR signaling pathway. Pathway ID: N01794. Pathway type: Reference. Pathway class: nt06325 Hormone/cytokine signaling.
Exact source: N01794
